Organism: Homo sapiens
Source: Probes & Drugs

Targets (4):
- AVPR1A (arginine vasopressin receptor 1A): biochemical pActivity 6.13
- MC4R (melanocortin 4 receptor): biochemical pActivity 4.89
- TACR2 (tachykinin receptor 2): biochemical pActivity 6.15
- C5AR1 (complement C5a receptor 1): cellular pActivity 7.39

Compound: Hoo-Phe-Orn-Pro-hle-Pff-Phe-NH2
